dentinogenesis imperfecta
Mus musculus, Rat Genome Database disease ontology annotations

A tooth disease characterized by discolored, opalescent teeth that has material basis in mutation in the DSPP gene on chromosome 4q22.

Identifier: DOID:4154
Synonyms: capdepont teeth; Dentinogenesis Imperfecta 1; Dentinogenesis Imperfecta, Shields Type 2; Dentinogenesis Imperfecta, Shields Type Ii; DENTINOGENESIS IMPERFECTA TYPE 2; Dentinogenesis Imperfecta without Osteogenesis Imperfecta
Parent terms: is a autosomal dominant disease; is a tooth disease; is a Tooth Abnormalities
Child terms with annotated genes: osteogenesis imperfecta type 1 (4); Autosomal Dominant Deafness 39 with Dentinogenesis Imperfecta 1 (1); Odontochondrodysplasia (2); Dentinogenesis Imperfecta, Shields Type 3 (1)
Evidence codes: IAGP association of genotype and phenotype; IEP expression pattern; ISO sequence orthology

Genes annotated directly (4):
- Kif5b (kinesin family member 5B): ISO from ClinVar
- Col1a2 (collagen, type I, alpha 2): ISO from ClinVar PMID:16705691
- Col1a1 (collagen, type I, alpha 1): ISO PMID:11286811; ISO from ClinVar PMID:12362985
- Dspp (dentin sialophosphoprotein): IAGP from MouseDO; IEP PMID:11116156; ISO from CTD; 2 more

Further genes annotated to more specific terms (4):
Ryr1, Trip11, Pten, Mia3
